# MED26 depletion 24h

Organism: Homo sapiens
Source: Enrichr library Enrichr Users Contributed Lists 2020
Set type: gene lists contributed by users
Resource: https://maayanlab.cloud/Enrichr

Genes (619):
AAK1 AAR2 ABCC10 ABCC3 ABCC5 ABCD1 ABHD2 ABHD4 ABHD5 ACAD11 ACBD5 ACER3 ACTA2 ACTR1B ADARB1 ADRA2C AFG2B AGO3 AHCYL2 AJUBA AKAP13 AMMECR1 AMN1 ANGEL2 ANGPTL4
ANKFY1 ANKIB1 ANKRA2 ANKRD46 AP4M1 AP5Z1 APAF1 APBA3 APBB3 APOBEC3B APOBEC3D APOBEC3F APOBEC3G APOBEC3H APOL1 APOL2 APOLD1 ARFGAP3 ARHGAP23 ARHGAP45 ARHGEF18 ARHGEF5 ARID1B ARID3A ARID4A
ARRDC3 ARSA ASAP2 ASB6 ASF1A ASH1L ASXL2 ATF6 ATG2A ATG4A ATP2A1 ATRIP B3GNT3 B4GALT1 B4GALT4 B4GALT7 BAHCC1 BAIAP3 BAZ2B BBS1 BCL10 BCL2L11 BICD1 BICD2 BICDL2
BLOC1S5 BLZF1 BOD1L1 BPGM BRAP BRCA2 BRD3 BRMS1L BRPF1 BRPF3 BTN2A1 BTN2A2 BTN2A3P BUB1B-PAK6 C1RL C2CD2L CACNA2D2 CAMSAP2 CAMSAP3 CASKIN2 CASP3 CBL CBR3 CBX8 CCDC186
CCDC74A CCDC74B CCDC92 CCDC9B CCN1 CCNG2 CCSER2 CDK8 CDKN2A CDKN2B CDKN2C CDKN2D CDS2 CEBPB CEMIP2 CENPL CENPP CENPQ CEP120 CEP295 CEP350 CEP76 CEP89 CFLAR CHPF2
CLBA1 CLCN2 CLK4 CLN5 CLP1 CMTR2 COA5 COL13A1 COL1A1 COL4A5 COL7A1 COMMD1 COMMD5 COQ10A COQ10B COQ6 COQ8B CPT2 CREB3L4 CREM CRISPLD2 CRY1 CSAD CSNK1G1 CSRNP2
CTDP1 CUTALP CXADR CYB5D2 CYB5R4 CYBRD1 CYP1A1 CYP2R1 CYSRT1 DAGLB DCAF5 DCPH1 DDIAS DDX20 DEPDC5 DIAPH3 DNAJB9 DNAJC1 DNAJC25 DNAJC25-GNG10 DNASE1 DNASE1L1 DOLK DPP8 DPYSL2
DRC8 DSE DZIP3 E2F7 EEFSEC EFNB1 EFNB2 EGFR EIF2AK3 EIF5A2 ELL EMC3 EMP2 ENDOG EPAS1 EPC1 EPHB2 EPM2AIP1 EPOR EPPK1 ERC1 ERFE ERO1B ETFRF1 EXOC1
EXT1 FAABTP FADS2 FAM117A FAM120B FAM149B1 FAM219A FAM222A FAM89B FARP1 FAS FBF1 FBXL5 FCHO2 FKBP14 FKBPL FNDC3B FRMD8 FRMD8P1 FSTL3 FUT8 GABPB2 GABRE GABRQ GALK2
GALNT10 GAN GCC1 GCC2 GCH1 GDPD5 GINS4 GLCE GLIPR2 GMEB1 GON7 GPHRA GPHRB GRIN1 GSTT2 GSTT2B GTF3C4 HAP1 HASPIN HBEGF HDAC5 HECTD4 HELQ HELZ HELZ2
HERPUD2 HES2 HIPK1 HMOX1 HOXA11-AS HOXC9 HPS6 HS2ST1 HYI IDUA IFFO2 IFNGR1 IFT20 IFT46 IGF2R IGHMBP2 IKBIP IL10RB INO80B INTS6L INTS9 IP6K1 IRF2BP1 IRF7 ITGA2
ITGA7 ITGAV JUN KCNG1 KCTD1 KCTD2 KDM4B KDM5A KDM5B KDM6A KHDC1 KHDC1L KIDINS220 KLC3 KLHDC10 KLHL18 KLHL21 KLHL29 KMT2C KRCC1 KREMEN1 KSR1 LAMB3 LCLAT1 LDAH
LIMD1 LIN54 LINS1 LLGL1 LMO7 LNPK LOXL1 LPCAT2 LPIN3 LRCH3 LRFN3 LRIF1 LRP10 LRP11 LRP6 LUZP1 LYSMD3 MAFF MAN2B2 MAP3K2 MAP4K3 MAPRE2 MARVELD3 MASTL MBD4
MBD5 MCOLN1 MCPH1 MDP1 MEGF6 MFAP3 MGAT5 MICAL1 MICAL3 MNT MON1B MON2 MPPE1 MRPL50 MRTFA MSRB2 MUL1 MXD4 MYBL1 MYD88 MYSM1 NAA16 NAA80 NCEH1 NCOA3
NDRG4 NECTIN1 NEIL1 NEMP1 NEU1 NFKBIL1 NGFR NINL NIPA1 NKD2 NPAT NPTXR NR4A1 NR4A2 NRARP NSUN6 OFD1 OPTN OSGIN1 OSTM1 OTUD3 PAK6 PANX1 PATJ PCED1A
PCOLCE2 PCTP PCYOX1L PDE12 PDE7A PDLIM3 PELO PER1 PEX16 PGF PHLDB3 PIK3R4 PINK1 PJA1 PKNOX1 PLEKHF2 PLEKHM1 PLIN2 PML PNPLA8 PNRC1 PODNL1 POLD4 PPP1R13B PPTC7
PRAG1 PRKAB1 PRKX PRKY PTK2B PTPN4 PTPRG PTPRK PYROXD2 R3HCC1L RAB11FIP3 RAB27A RAB2B RAB31 RAB3GAP2 RABL2A RABL2B RALGAPB RALGDS RANBP10 RANBP6 RBM15 RBM15B RCHY1 RDH10
RELT RETREG3 REV3L RGP1 RHBDF1 RIC1 RIC8B RIOK3 RIPK1 RLIM RNASE1 RND3 RNF103 RNF113A RNF168 RNF185 RNF19B RSPH3 RSPRY1 RTBDN RUNX1 SACK1G SAMD8 SCLT1 SDE2
SEC22A SECISBP2L SELENOO SENP5 SERINC5 SERPINB5 SERTAD1 SESN1 SETD1B SFXN5 SGCB SGK2 SH3BGR SH3BP5L SHQ1 SIDT2 SIPA1L1 SIRAL1 SIRPA SIRT1 SIRT2 SLC25A46 SLC30A3 SLC33A1 SLC35E2A
SLC35E2B SLC39A11 SLC39A8 SLC45A4 SLC49A4 SLC4A11 SLC67A1 SLC6A6 SLC7A6OS SLC9A1 SLFN5 SMARCA2 SMC2 SMG6 SMG8 SMIM14 SMIM19 SNAI1 SNAPC1 SNHG10 SNIP1 SNTB2 SNX19 SNX7 SP110
SP6 SPIRE2 SPNS1 SPSB1 SRD5A1 SRGAP2 SRR ST7 STK35 SULF2 SWAP70 SYCE1L SYNE2 SYNRG SZT2 TAF8 TANGO2 TAPT1 TATDN2 TBC1D22A TCTA TEPSIN TESMIN TEX14 TFE3
THBS1 TIMM29 TMEM107 TMEM127 TMEM161B TMEM185A TMEM250 TMX4 TNK2 TNKS TNRC6B TNRC6C TOLLIP TOR1B TOR4A TP73 TPCN1 TPRN TPST1 TRAK1 TRAPPC6A TRAPPC9 TRIM16 TRIM16L TRIM21
TRIM3 TRIM35 TRIM44 TSKU TST TTC13 TTI2 TTLL7 TUFT1 TXNRD2 TYW2 UBA7 UBASH3B UBE2D1 UBE3B UBR1 UFL1 UGT8 UHRF2 ULBP1 ULBP2 ULBP3 UNC5B UPP1 USP20
USPL1 VAMP1 VDR VGLL4 VMA22 VPS13C VSIG10 WASHC3 WASHC4 WBP1L WDFY3 WDR20 WDR53 WDTC1 WFS1 WIPI1 XPA YIPF4 YPEL5 ZBTB1 ZBTB44 ZDHHC11 ZDHHC11B ZDHHC13 ZFP41
ZFYVE26 ZFYVE27 ZMAT3 ZMAT5 ZNF106 ZNF23 ZNF266 ZNF267 ZNF296 ZNF394 ZNF503 ZNF561 ZNF562 ZNF687 ZNF707 ZNF791 ZNF839 ZRSR2 ZRSR2P1
